microRNA set: GO0001525 angiogenesis
Species: Mus musculus
Database: miEAA, miRWalk GO mature

microRNAs (66):
- mmu-let-7b-5p
- mmu-miR-101a-3p
- mmu-miR-103-3p
- mmu-miR-106b-5p
- mmu-miR-107-3p
- mmu-miR-122-5p
- mmu-miR-124-3p
- mmu-miR-126a-3p
- mmu-miR-126a-5p
- mmu-miR-130a-3p
- mmu-miR-135a-5p
- mmu-miR-136-5p
- mmu-miR-141-3p
- mmu-miR-146a-5p
- mmu-miR-149-5p
- mmu-miR-150-5p
- mmu-miR-15a-5p
- mmu-miR-16-5p
- mmu-miR-17-5p
- mmu-miR-181a-5p
- mmu-miR-182-5p
- mmu-miR-18a-5p
- mmu-miR-190a-5p
- mmu-miR-194-5p
- mmu-miR-195a-5p
- mmu-miR-199a-3p
- mmu-miR-199a-5p
- mmu-miR-19b-3p
- mmu-miR-1a-3p
- mmu-miR-200a-3p
- mmu-miR-200b-3p
- mmu-miR-200c-3p
- mmu-miR-205-5p
- mmu-miR-206-3p
- mmu-miR-20a-5p
- mmu-miR-20b-5p
- mmu-miR-214-3p
- mmu-miR-216a-5p
- mmu-miR-217-5p
- mmu-miR-21a-5p
- mmu-miR-223-3p
- mmu-miR-23b-3p
- mmu-miR-24-3p
- mmu-miR-26a-5p
- mmu-miR-27b-3p
- mmu-miR-297a-5p
- mmu-miR-29b-3p
- mmu-miR-301b-3p
- mmu-miR-30e-5p
- mmu-miR-324-3p
- mmu-miR-340-5p
- mmu-miR-34a-5p
- mmu-miR-34b-5p
- mmu-miR-34c-5p
- mmu-miR-362-5p
- mmu-miR-363-3p
- mmu-miR-425-5p
- mmu-miR-429-3p
- mmu-miR-448-3p
- mmu-miR-449a-5p
- mmu-miR-486a-5p
- mmu-miR-541-5p
- mmu-miR-758-3p
- mmu-miR-7b-5p
- mmu-miR-9-5p
- mmu-miR-93-5p
